Organism: Homo sapiens
Source: Harmonizome dataset GeneSigDB Published Gene Signatures
Set type: PubMedID
Association: gene-PubMedID associations by PubMedID of publication reporting gene signature
Measurement: association by data aggregation

Genes (20):
- ANPEP (alanyl aminopeptidase, membrane)
- ENG (endoglin)
- F2RL2 (coagulation factor II thrombin receptor like 2)
- FAP (fibroblast activation protein alpha)
- FLRT2 (fibronectin leucine rich transmembrane protein 2)
- GABRA2 (gamma-aminobutyric acid type A receptor subunit alpha2)
- IL1R1 (interleukin 1 receptor type 1)
- ITGA4 (integrin subunit alpha 4)
- ITPRID2 (ITPR interacting domain containing 2)
- LPAR1 (lysophosphatidic acid receptor 1)
- NCAM2 (neural cell adhesion molecule 2)
- NT5E (5'-nucleotidase ecto)
- NTSR1 (neurotensin receptor 1)
- PDGFRA (platelet derived growth factor receptor alpha)
- RAMP1 (receptor activity modifying protein 1)
- SCN9A (sodium voltage-gated channel alpha subunit 9)
- SLC16A4 (solute carrier family 16 member 4)
- TRHDE (thyrotropin releasing hormone degrading enzyme)
- TRPV2 (transient receptor potential cation channel subfamily V member 2)
- VCAM1 (vascular cell adhesion molecule 1)

Gene list: 17053208-table1a
Study: PMID:17053208
Link: http://genesigdb.org/genesigdb/signaturedetail.jsp?signatureId=17053208-table1a
